# chemical compound accumulation: increased (aluminium(3+))

Organism: Saccharomyces cerevisiae S288C
Source: Saccharomyces Genome Database phenotype annotations

Genes whose perturbation gives this phenotype (2):
- CKA1 (casein kinase 2 catalytic subunit CKA1): null, homozygous diploid PMID:28194465
- ZRT1 (high-affinity Zn(2+) transporter ZRT1): null, classical genetics, Al3+ supplemented, low-pH, low-phosphate (LPP) medium PMID:18463798

Parent terms: is a chemical compound accumulation: increased
